# Golgi calcium ion transport

Organism: Homo sapiens
Source: Gene Ontology annotations
Aspect: biological process
Evidence codes: IBA biological aspect of ancestor; IDA direct assay; IMP mutant phenotype

The directed movement of calcium ions (Ca2+) into, out of or within the Golgi apparatus.

Genes annotated directly (2):
- ATP2C1 (ATPase secretory pathway Ca2+ transporting 1): involved in, IMP PMID:14632183
- TMEM165 (transmembrane protein 165): involved in, IDA PMID:23569283; IBA

Identifier: GO:0032472
Synonyms: Golgi calcium transport
Parent terms: is a calcium ion transport
